# Suprabasal cell, Skin, Squamous cell carcinoma(SCC)

Organism: Mus musculus
Source: CellMarker 2.0
Tissue: Skin
Condition: Squamous cell carcinoma(SCC)

Marker genes (4):
- Krt1 (keratin 1): experiment (PMID 31031009)
- Krt10 (keratin 10): experiment (PMID 31031009)
- Krt16 (keratin 16): experiment (PMID 31031009)
- Krt6 (keratin 6): experiment (PMID 31031009)

Papers: Adaptive Immune Resistance Emerges from Tumor-Initiating Stem Cells. Cell 2019 (PMID 31031009)
